Organism: Rattus norvegicus
Source: Reactome, Enrichment Map gene sets
Note: members projected from human orthologs

Genes (101):
- Aak1 (AP2 associated kinase 1)
- Adrb2 (adrenoceptor beta 2)
- Agfg1 (ArfGAP with FG repeats 1)
- Agtr1
- Ap2a1 (adaptor related protein complex 2 subunit alpha 1)
- Ap2a2 (adaptor related protein complex 2 subunit alpha 2)
- Ap2b1 (adaptor related protein complex 2 subunit beta 1)
- Ap2m1 (adaptor related protein complex 2 subunit mu 1)
- Ap2s1 (adaptor related protein complex 2 subunit sigma 1)
- Apob (apolipoprotein B)
- Areg (amphiregulin)
- Arrb1 (arrestin, beta 1)
- Arrb2 (arrestin, beta 2)
- Avp (arginine vasopressin)
- Avpr2 (arginine vasopressin receptor 2)
- Btc (betacellulin)
- Cbl (Cbl proto-oncogene)
- Cd3d (CD3 delta subunit of T-cell receptor complex)
- Cd3g (CD3 gamma subunit of T-cell receptor complex)
- Cd4 (Cd4 molecule)
- Cftr (CF transmembrane conductance regulator)
- Chrm2 (cholinergic receptor, muscarinic 2)
- Clta (clathrin, light chain A)
- Cltb (clathrin, light chain B)
- Cltc (clathrin heavy chain)
- Cops2 (COP9 signalosome subunit 2)
- Cops3 (COP9 signalosome subunit 3)
- Cops4 (COP9 signalosome subunit 4)
- Cops5 (COP9 signalosome subunit 5)
- Cops6 (COP9 signalosome subunit 6)
- Cops7a (COP9 signalosome subunit 7A)
- Cops7b (COP9 signalosome subunit 7B)
- Cops8 (COP9 signalosome subunit 8)
- Dab2 (DAB adaptor protein 2)
- Dvl2 (dishevelled segment polarity protein 2)
- Egf (epidermal growth factor)
- Egfr (epidermal growth factor receptor)
- Epn1 (Epsin 1)
- Epn2 (epsin 2)
- Eps15 (epidermal growth factor receptor pathway substrate 15)
- Eps15l1 (epidermal growth factor receptor pathway substrate 15-like 1)
- Ereg (epiregulin)
- Fcho1 (FCH and mu domain containing endocytic adaptor 1)
- Fcho2 (FCH and mu domain containing endocytic adaptor 2)
- Fzd4 (frizzled class receptor 4)
- Gps1 (G protein pathway suppressor 1)
- Grb2 (growth factor receptor bound protein 2)
- Grk2 (G protein-coupled receptor kinase 2)
- Grk3 (G protein-coupled receptor kinase 3)
- Hbegf (heparin-binding EGF-like growth factor)
- Hgs (hepatocyte growth factor-regulated tyrosine kinase substrate)
- Igf2r (insulin-like growth factor 2 receptor)
- Il7r (interleukin 7 receptor)
- Itsn1 (intersectin 1)
- Itsn2 (intersectin 2)
- Ldlr (low density lipoprotein receptor)
- Ldlrap1 (low density lipoprotein receptor adaptor protein 1)
- Lrp2 (LDL receptor related protein 2)
- M6pr (mannose-6-phosphate receptor, cation dependent)
- Necap1 (NECAP endocytosis associated 1)
- Necap2 (NECAP endocytosis associated 2)
- Nedd8 (NEDD8 ubiquitin like modifier)
- Picalm (phosphatidylinositol binding clathrin assembly protein)
- Reps1 (RALBP1 associated Eps domain containing 1)
- Reps2 (RALBP1 associated Eps domain containing 2)
- Rps27a (ribosomal protein S27a)
- Scarb2 (scavenger receptor class B, member 2)
- Sh3gl1 (SH3 domain containing GRB2 like 1, endophilin A2)
- Sh3gl2 (SH3 domain containing GRB2 like 2, endophilin A1)
- Sh3gl3 (SH3 domain containing GRB2 like 3, endophilin A3)
- Sh3kbp1 (SH3 domain-containing kinase-binding protein 1)
- Slc18a3 (solute carrier family 18 member A3)
- Slc2a8 (solute carrier family 2 member 8)
- Snap91 (synaptosome associated protein 91)
- Stam (signal transducing adaptor molecule)
- Stam2 (signal transducing adaptor molecule 2)
- Ston1 (stonin 1)
- Ston2 (stonin 2)
- Syt1 (synaptotagmin 1)
- Syt11 (synaptotagmin 11)
- Syt2 (synaptotagmin 2)
- Syt8 (synaptotagmin 8)
- Syt9 (synaptotagmin 9)
- Tacr1 (tachykinin receptor 1)
- Tf (transferrin)
- Tfrc (transferrin receptor)
- Tgfa (transforming growth factor alpha)
- Tgoln2 (trans-golgi network protein 2)
- Tor1a (torsin family 1, member A)
- Tor1b (torsin family 1, member B)
- Ubb (ubiquitin B)
- Ubbl1 (ubiquitin B like 1)
- Ubc (ubiquitin C)
- Ubqln1 (ubiquilin 1)
- Ubqln2 (ubiquilin 2)
- Vamp2 (vesicle-associated membrane protein 2)
- Vamp3 (vesicle-associated membrane protein 3)
- Vamp4 (vesicle-associated membrane protein 4)
- Vamp7 (vesicle-associated membrane protein 7)
- Vamp8 (vesicle-associated membrane protein 8)
- Wnt5a (Wnt family member 5A)

Pathway: Cargo recognition for clathrin-mediated endocytosis
Identifier: 10186769
